Phenotype: Forearm reduction defects
Species: Homo sapiens
Database: Human Phenotype Ontology gene annotations
Identifier: HP:0006368
Parent terms: is a Abnormal forearm morphology

Genes with this phenotype in their diseases (2):
- RECQL4 (RecQ like helicase 4): Rothmund-Thomson syndrome type 2 (OMIM:268400)
- RPL26 (ribosomal protein L26): Diamond-Blackfan anemia 11 (OMIM:614900, 1/1)
